microRNA set: negative regulation of memory T cell differentiation (GO:0043381)
Species: Mus musculus
Database: miEAA, GO Annotations indirect mature

microRNAs (8):
- mmu-miR-684
- mmu-miR-211-5p
- mmu-miR-199a-5p
- mmu-miR-1928
- mmu-miR-532-5p
- mmu-miR-221-3p
- mmu-miR-222-3p
- mmu-miR-204-5p
